microRNA family: miR-221-3p/222-3p
Species: Homo sapiens
Database: TargetScan Human 7.2
Method: predicted from conserved seed matches in 3' UTRs; 8mer sites are usually the strongest, then 7mer-m8 and 7mer-A1

Predicted targets whose best site is 3comp (1):
- NECTIN1 (nectin cell adhesion molecule 1)

Predicted targets whose best site is 7mer-a1 (146):
AAK1, AGFG2, AIDA, AJAP1, ANAPC16, AP3M1, ARK2N, ATG7, ATP11B, ATP1B1, BAZ2B, BMERB1, CAND1, CBL, CCDC171, CD2AP, CDH2, CDH4, CDK8, CHD7, CMTM4, CNOT2, CNOT6, CTIF, CTTN,
CYP7B1, DBNL, DCAF7, DCX, DDIT4, DKK2, DLG2, DNAL1, E2F2, ECPAS, ELAVL2, ELK4, ELP4, FAM120A, FAM167A, FBN2, FGF14, FIGN, FLJ00388, FNDC3B, FOXP1, FOXP2, FRK, FRRS1L, FRS2,
FRY, GALNT18, GATA4, GNAL, GRM1, GTF2B, H3-3A, HEG1, HNRNPA0, HOXA7, IGSF3, IL1RAPL1, IPO7, ITGB8, KLF7, KLHL24, KPNA2, LGALSL, LHFPL2, LHX8, LRRC14, LUC7L3, LYSMD1, MARCKS, MON2,
MOSMO, MSL1, MTMR2, MXD1, MYT1L, NANOS1, NDFIP1, NFAT5, NUFIP2, PAPOLG, PBX3, PDGFA, PDIK1L, PHF12, PKIA, PNRC2, PPP2R2A, PTBP2, PTBP3, PTPMT1, PTPN3, RANBP2, REV1, REV3L, RNF44,
RNPS1, RSRC2, RUNX1T1, RUNX2, S100PBP, SEC23IP, SEC62, SH3BP4, SH3PXD2B, SLC4A4, SLITRK5, SNX29, SOCS1, SOCS5, SOX1, SOX11, SPPL3, SRCIN1, SRSF2, STOX2, TBC1D22B, TCF3, TCF4, TCF7L2, TERF2,
TFAP2A, TIMP2, TIPARP, TNRC6C, TP53BP2, TP53INP2, TPM3, TRABD2B, TRPM3, UBN2, USP49, WASF2, WEE1, WLS, YTHDC1, ZDHHC17, ZFAND5, ZFHX3, ZMYM2, ZNF618, ZNF629

Predicted targets whose best site is 7mer-m8 (128):
ADAM11, AGFG1, ANKHD1, ANKIB1, ARHGAP28, ARHGAP42, ARID1A, AXIN2, AZI2, BMI1, CAPRIN2, CASP10, CBFB, CCN1, CDC5L, CDON, CHD8, COMMD3-BMI1, CREB1, CREBZF, CTDSPL2, DGKH, DNAJC14, EIF1, EIF4E3,
EML6, ERBB3, ETS1, FAM110B, FAT2, FBXO28, FKBP9, FNIP2, FRAT2, GBX2, GNAI2, GNAI3, GPM6A, GPR68, HCN4, IGF2BP2, INSIG1, INSYN2B, KANSL1, KCNK2, KDSR, KHDRBS2, KSR1, LIFR, LRFN2,
MAP3K2, MAPK10, MARK1, MDM4, MEIS1, MPRIP, NAP1L1, NAP1L2, NFATC3, NFYB, NIPBL, NLK, NSMCE4A, NXPH1, OSBPL3, PACS2, PANK3, PDCD10, PDZRN4, PHF2, PITPNM2, PKDCC, PLD5, PLEKHA6, PLPPR1,
POGZ, PPP2R5E, PPP3R1, PPP6C, PRR14L, PTCHD1, PTGR3, PTS, PURA, RAB1A, RAB3GAP2, RANBP10, RBM24, RIMS4, RND2, RPH3A, RSBN1L, SCD5, SEMA6D, SHANK2, SHISA9, SHTN1, SLAIN2, SLC25A37, SLC2A13,
SOCS7, SOX10, SPATA2, SPRED2, SRPK2, SRSF10, SRSF7, STMN1, STX1B, SUGT1, SYNCRIP, TAOK1, TASOR, TBC1D19, THRB, TIMP3, TLNRD1, TMEM132B, TSC22D3, UBE2N, URI1, USP6NL, VEZF1, VTI1A, YWHAG,
ZC3H6, ZEB2, ZFPM2

Predicted targets whose best site is 8mer (229):
ADAM22, AGO4, AGPS, AKAP13, AKAP5, ALG6, AMIGO1, AMMECR1, ANGPTL2, ANKRD52, APPBP2, ARF4, ARHGEF7, ARNT, ASPH, ATAD2B, ATOSA, ATXN1, BBC3, BCL11B, BCL2L11, BEAN1, BEND4, BICDL1, BMF,
BRWD1, BRWD3, C11orf87, C3orf70, C4orf54, C6orf120, CACNB4, CAMK1D, CAMKK1, CASZ1, CCDC88A, CCT4, CD4, CD47, CDKN1B, CDKN1C, CHSY1, CLVS2, COL4A4, CPEB3, CPNE8, CRKL, CTCF, CUX2, CXCR5,
DCAF12, DCUN1D1, DCUN1D4, DICER1, DMRT3, DPP8, DYNC1LI2, DYRK1A, EGFR, EIF3J, EIF5A2, EMX2, ERBB4, ESR1, ETS2, ETV3, FAM199X, FMR1, FNDC3A, FOS, FOXN2, GAB1, GABRA1, GGA2, GPBP1,
GPR12, GPR22, GRB10, GTF2E1, HECTD2, HIPK1, HIPK2, HIPK3, HMBOX1, HNRNPA3, HNRNPH3, HOATZ, HOOK3, IGF1, IKZF4, IRF2, IRX5, ITGB3, KBTBD8, KCNQ3, KDR, KIF16B, KIT, KLHL18, KMT2A,
KMT2C, KPNA1, LINC02898, LLPH, LMBR1, LRRC34, MAGI1, MARF1, MBD2, MBD5, MCTS1, MED1, MEGF9, MEX3A, MFN1, MIA3, MIDN, MIER3, MITF, MLLT6, MSL2, MTERF1, MYBL1, MYEF2, MYLIP,
MYO10, NAA25, NAP1L5, NBEAL1, NDST3, NFATC2, NGRN, NIPAL4, NOP9, NOVA1, NRG1, NRK, NSUN4, NTF3, OIP5, OSTM1, OXA1L, PAIP1, PAIP2, PAK1, PCDHA1, PCDHA10, PCDHA11, PCDHA12, PCDHA13,
PCDHA2, PCDHA3, PCDHA4, PCDHA5, PCDHA6, PCDHA7, PCDHA8, PCDHA9, PCDHAC1, PCDHAC2, PCGF3, PCMTD1, PDE3A, PEG3, PHACTR4, PIEZO2, PIK3R1, PLCL2, PLCXD3, PLEKHA2, PLXNC1, PNO1, POLR3E, PPP1R15B, PRUNE1,
QKI, RALGAPA1, RECK, RFX3, RFX7, RGS17, RIMS3, RNF4, RREB1, SBK1, SESN3, SKOR1, SKP1, SLC16A6, SLC40A1, SMARCA5, SNAP29, SNCB, SNX4, SOCS3, SPTSSA, ST8SIA1, STYX, SUN2, SYT10,
TCF12, TFG, THBS1, TLE3, TMCC1, TMSB15B, TOX, TRAM2, TRPC3, TRPS1, TTBK2, TUBA1A, UBE2J1, VAPB, VASH1, VGLL4, WDR37, WDR47, WNK3, WRN, WSB2, YOD1, ZBTB37, ZFP36L2, ZFYVE16,
ZNF385A, ZNF518B, ZNF652, ZSWIM4
